# BMP signaling pathway (GO:0030509)

Organism: Mus musculus
Source: miEAA, GO Annotations indirect mature

microRNAs (172):
mmu-let-7b-5p mmu-miR-100-5p mmu-miR-106a-5p mmu-miR-106b-5p mmu-miR-10a-5p mmu-miR-10b-5p mmu-miR-1192 mmu-miR-1195 mmu-miR-1199-5p mmu-miR-122-5p mmu-miR-124-3p mmu-miR-125a-5p mmu-miR-125b-5p mmu-miR-1264-3p mmu-miR-1264-5p mmu-miR-129-5p mmu-miR-130a-3p mmu-miR-130b-3p mmu-miR-133a-3p mmu-miR-133b-3p mmu-miR-134-5p mmu-miR-135a-5p mmu-miR-136-5p mmu-miR-139-5p mmu-miR-141-3p
mmu-miR-145a-5p mmu-miR-146a-5p mmu-miR-146b-5p mmu-miR-148a-3p mmu-miR-149-5p mmu-miR-155-5p mmu-miR-15a-5p mmu-miR-16-5p mmu-miR-17-5p mmu-miR-181a-5p mmu-miR-181b-5p mmu-miR-186-5p mmu-miR-1894-5p mmu-miR-1897-5p mmu-miR-1912-3p mmu-miR-199a-3p mmu-miR-199a-5p mmu-miR-19b-3p mmu-miR-1a-3p mmu-miR-1b-5p mmu-miR-200a-3p mmu-miR-200c-3p mmu-miR-204-5p mmu-miR-206-3p mmu-miR-20a-5p
mmu-miR-20b-5p mmu-miR-210-3p mmu-miR-211-5p mmu-miR-2136 mmu-miR-2183 mmu-miR-219a-5p mmu-miR-21a-5p mmu-miR-223-3p mmu-miR-23a-3p mmu-miR-23b-3p mmu-miR-24-2-5p mmu-miR-24-3p mmu-miR-26a-5p mmu-miR-26b-5p mmu-miR-27a-3p mmu-miR-27b-3p mmu-miR-2861 mmu-miR-290a-5p mmu-miR-292a-5p mmu-miR-296-5p mmu-miR-298-5p mmu-miR-29b-2-5p mmu-miR-29b-3p mmu-miR-301a-3p mmu-miR-301b-3p
mmu-miR-3061-5p mmu-miR-3065-5p mmu-miR-3069-3p mmu-miR-3072-3p mmu-miR-3076-5p mmu-miR-3082-3p mmu-miR-3082-5p mmu-miR-3089-5p mmu-miR-3095-3p mmu-miR-3098-5p mmu-miR-30a-5p mmu-miR-30c-5p mmu-miR-30e-5p mmu-miR-31-5p mmu-miR-3100-5p mmu-miR-3102-5p mmu-miR-323-5p mmu-miR-324-3p mmu-miR-329-3p mmu-miR-335-3p mmu-miR-338-3p mmu-miR-339-5p mmu-miR-340-5p mmu-miR-344d-3p mmu-miR-344e-3p
mmu-miR-3473c mmu-miR-3475-3p mmu-miR-34c-5p mmu-miR-362-3p mmu-miR-362-5p mmu-miR-370-3p mmu-miR-377-3p mmu-miR-378a-3p mmu-miR-378b mmu-miR-3965 mmu-miR-3968 mmu-miR-410-3p mmu-miR-425-5p mmu-miR-431-5p mmu-miR-434-3p mmu-miR-449a-5p mmu-miR-450b-3p mmu-miR-451a mmu-miR-455-3p mmu-miR-466b-3p mmu-miR-466c-3p mmu-miR-466d-5p mmu-miR-466f-3p mmu-miR-466i-3p mmu-miR-466i-5p
mmu-miR-466k mmu-miR-466l-5p mmu-miR-466m-3p mmu-miR-466n-3p mmu-miR-466o-3p mmu-miR-466p-3p mmu-miR-467f mmu-miR-467g mmu-miR-468-3p mmu-miR-470-5p mmu-miR-490-3p mmu-miR-493-3p mmu-miR-495-3p mmu-miR-501-5p mmu-miR-503-5p mmu-miR-5098 mmu-miR-5101 mmu-miR-5107-5p mmu-miR-5114 mmu-miR-5133 mmu-miR-5135 mmu-miR-541-5p mmu-miR-546 mmu-miR-615-5p mmu-miR-665-3p
mmu-miR-669b-5p mmu-miR-669d-5p mmu-miR-669e-5p mmu-miR-669f-3p mmu-miR-669m-3p mmu-miR-684 mmu-miR-687 mmu-miR-698-3p mmu-miR-703 mmu-miR-706 mmu-miR-709 mmu-miR-712-5p mmu-miR-721 mmu-miR-7578 mmu-miR-758-3p mmu-miR-7b-5p mmu-miR-804 mmu-miR-9-5p mmu-miR-93-5p mmu-miR-98-5p mmu-miR-99a-5p mmu-miR-99b-5p
